# generalized anxiety disorder

Organism: Mus musculus
Source: Alliance of Genome Resources disease annotations
Evidence codes: IEA electronic annotation; TAS traceable author statement

An anxiety disorder that is characterized by long-lasting anxiety that is not focused on any one object or situation.

Associated genes (6):
- Gper1 (G protein-coupled estrogen receptor 1): marker via orthology, IEA based on GPER1 (Hsa)
- Htr1a (5-hydroxytryptamine (serotonin) receptor 1A): implicated via orthology, IEA based on 5-HT1B (Dme)
- Htr1b (5-hydroxytryptamine (serotonin) receptor 1B): implicated via orthology, IEA based on HTR1B (Hsa)
- Nr3c1 (nuclear receptor subfamily 3, group C, member 1): implicated via orthology, IEA based on nr3c1 (Dre)
- Slc6a4 (solute carrier family 6 (neurotransmitter transporter, serotonin), member 4): implicated via orthology, IEA based on SLC6A4 (Hsa), SerT (Dme)
- Zfp462 (zinc finger protein 462): implicated, TAS (Zfp462<Tn(pb-Act-RFP)1.090115023-HRAZhu>) PMID:27621227

Identifier: DOID:14320
Parent terms: is a anxiety disorder
